microRNA set: alkaline phosphatase activity
Species: Homo sapiens
Database: miEAA, miRPathDB GO Molecular function mature

microRNAs (14):
- hsa-miR-145-5p
- hsa-miR-199a-5p
- hsa-miR-200a-3p
- hsa-miR-214-3p
- hsa-miR-378a-3p
- hsa-miR-378b
- hsa-miR-378c
- hsa-miR-378d
- hsa-miR-378e
- hsa-miR-378f
- hsa-miR-378h
- hsa-miR-378i
- hsa-miR-422a
- hsa-miR-7844-5p
